glycerophospholipase activity
Macaca mulatta, Gene Ontology annotations

Catalysis of the hydrolysis of a glycerophospholipid.

Identifier: GO:0004620
Synonyms: glycerophospholipid hydrolase activity
Parent terms: is a phospholipase activity
Child terms with annotated genes: A2-type glycerophospholipase activity (35); C-type glycerophospholipase activity (25); D-type glycerophospholipase activity (6); A1-type glycerophospholipase activity (36)
Aspect: molecular function
Evidence codes: IBA biological aspect of ancestor; IEA electronic annotation

Genes annotated directly (3):
- ABHD16A (abhydrolase domain containing 16A, phospholipase): enables, IBA; IEA
- LIPI (lipase I): enables, IBA; IEA
- TMEM41A (transmembrane protein 41A): enables, IEA; IBA

Genes annotated directly: enables, IEA (19):
- ABHD12 (abhydrolase domain containing 12, lysophospholipase)
- ABHD6 (abhydrolase domain containing 6, acylglycerol lipase)
- GDPD5 (glycerophosphodiester phosphodiesterase domain containing 5)
- LIPG (lipase G, endothelial type)
- LIPH (lipase H)
- LOC717517 (group 10 secretory phospholipase A2)
- LOC718510
- LYPLA1 (lysophospholipase 1)
- PLA2G3 (phospholipase A2 group III)
- PLA2G4A (phospholipase A2 group IVA)
- PLA2G4B (phospholipase A2 group IVB)
- PLA2G4C (phospholipase A2 group IVC)
- PLA2G4D (phospholipase A2 group IVD)
- PLA2G4E (phospholipase A2 group IVE)
- PLA2G4F (phospholipase A2 group IVF)
- PLB1 (phospholipase B1)
- PLBD1 (phospholipase B domain containing 1)
- PLBD2 (phospholipase B domain containing 2)
- PNPLA8 (patatin like phospholipase domain containing 8)

Genes annotated directly: enables, IBA (8):
ABHD16B, ABHD18, ABHD5, ABHD8, DDHD1, DDHD2, PITPNM3, SEC23IP

Further genes annotated to more specific terms (71):
PLAAT4, CHRM3, CCR1, PNLIPRP2, PLA2G7, PLA2G6, A0A5F8AN00, PLAAT1, SMPD1, PLA2G2D, PLCB3, PNLIPRP1, PLAAT3, PLCD4, PLCH2, PLCB4, PLAAT5, PLA2G12A, PLCG1, PLA2G5, PLA2G12B, GDPD2, CFI, PLA2G2F, PLCH1,
PNPLA6, PLCB2, PLCZ1, PLD1, PLA2G1B, GDPD4, OC90, PLCG2, ABHD12B, SGMS2, ASPG, PLA2G2E, CHRM5, LIPC, PNPLA7, PLCE1, SGMS1, PLCD3, PLCL1, PNLIPRP3, PLD6, ABHD3, LPL, PLA2G15, PNPLA3,
PLA2G2A, PNLIP, PNPLA2, ENPP2, NAPEPLD, PLCL2, PROCA1, GDPD3, PLD2, PRDX6, PLCB1, PHOSPHO1, PNPLA4, CCL5, LYPLA2, PLA2G2C, ABHD4, PLA1A, GDPD1, GPLD1, PLCD1
